Organism: Rattus norvegicus
Source: miEAA, miRWalk GO mature

microRNAs (15):
rno-miR-98-5p, rno-miR-192-5p, rno-miR-182, rno-miR-127-3p, rno-miR-200a-3p, rno-miR-200b-3p, rno-miR-21-5p, rno-miR-29b-3p, rno-miR-29c-3p, rno-miR-96-5p, rno-miR-1-3p, rno-miR-429, rno-miR-29a-3p, rno-miR-215, rno-miR-200c-3p

microRNA set: GO0005575 cellular component
